Therapeutic Target Database, successful target

Drugs by highest clinical status
Approved: Clofarabine (inhibitor)
Phase 2: CPX-POM
Phase 1/2: G-207 virus construct (inhibitor)
Phase 1: COH29 (inhibitor)
Discontinued in Phase 2: Didox (inhibitor)
Preclinical: Trimidox (inhibitor)
Terminated: Amidox (inhibitor)

Function: Ribonucleoside-diphosphate reductase holoenzyme provides the precursors necessary for viral DNA synthesis. Allows virus growth in non-dividing cells, as well as reactivation from latency in infected hosts. Catalyzes the biosynthesis of deoxyribonucleotides from the corresponding ribonucleotides. The N-terminal region confers antiapoptotic activity in differentiated cells such as neurons and is importantfor viral reactivation to increase neural survivability.
Class: CH/CH(2) oxidoreductase
Synonyms: Ribonucleoside diphosphate reductase; RIR1
Gene: RIR
Target: Ribonucleotide reductase (RIR)
